GO term: RNA 2',3'-cyclic phosphatase activity
Species: Canis lupus familiaris
Database: Gene Ontology annotations
Description: Catalysis of the reaction: a 3'-end 2',3'-cyclophospho-ribonucleotide-RNA + 2 H2O = a 3'-end ribonucleotide-RNA + phosphate + H+.
Identifier: GO:0160272
Parent terms: is a phosphatase activity; is a catalytic activity, acting on RNA
Aspect: molecular function
Evidence codes: IBA biological aspect of ancestor; IEA electronic annotation

Genes annotated directly (1):
- ANGEL2 (angel homolog 2): enables, IBA; IEA
